# dopaminergic neuron differentiation

Organism: Mus musculus
Source: Gene Ontology annotations
Aspect: biological process
Evidence codes: IBA biological aspect of ancestor; IDA direct assay; IEA electronic annotation; IGI genetic interaction; IMP mutant phenotype; ISO sequence orthology; TAS traceable author statement

The process in which a neuroblast acquires the specialized structural and functional features of a dopaminergic neuron, a neuron that secretes dopamine.

Genes annotated directly (29):
- Vegfd (vascular endothelial growth factor D): involved in, IDA PMID:22535492
- Vegfa (vascular endothelial growth factor A): acts upstream of or within, IGI with Hif1a (results in acquisition of features of dopaminergic neuron) PMID:17215402
- Sfrp1 (secreted frizzled-related protein 1): involved in, IDA PMID:22535492
- En2 (engrailed 2): involved in, TAS PMID:16243425; IEA
- Wnt5a (WNT family member 5A): acts upstream of or within, IGI with Rac1 PMID:18953410; IMP (occurs in midbrain; results in acquisition of features of dopaminergic neuron) PMID:18953410 | involved in, IDA PMID:23324743; IGI with Wnt1 PMID:23324743
- Pax5 (paired box 5): involved in, TAS PMID:16243425
- Shh (sonic hedgehog signaling molecule): involved in, TAS PMID:16243425
- Lrp6 (low density lipoprotein receptor-related protein 6): acts upstream of or within, IMP (occurs in midbrain; results in acquisition of features of dopaminergic neuron) PMID:19795519 | involved in, IEA
- Fmc1 (formation of mitochondrial complex V assembly factor 1): acts upstream of or within, IMP PMID:38693257
- Rac1 (Rac family small GTPase 1): acts upstream of or within, IGI with Wnt5a PMID:18953410
- Rspo2 (R-spondin 2): acts upstream of or within, IMP (occurs in brain) PMID:24066094
- Htr7 (5-hydroxytryptamine (serotonin) receptor 7): involved in, ISO
- Fgf8 (fibroblast growth factor 8): involved in, TAS PMID:16243425; IEA; ISO
- Nr4a2 (nuclear receptor subfamily 4, group A, member 2): involved in, TAS PMID:16243425; IDA PMID:19144721; IBA
- Cxcl12 (C-X-C motif chemokine ligand 12): involved in, IDA PMID:22535492
- Hif1a (hypoxia inducible factor 1, alpha subunit): acts upstream of or within, IGI with Vegfa (results in acquisition of features of dopaminergic neuron) PMID:17215402; IMP (occurs in midbrain; results in acquisition of features of dopaminergic neuron) PMID:17215402
- Phox2b (paired-like homeobox 2b): involved in, IMP PMID:10360575
- Pax2 (paired box 2): involved in, TAS PMID:16243425
- Cdnf (cerebral dopamine neurotrophic factor): involved in, IBA
- Wnt1 (WNT family member 1): involved in, TAS PMID:16243425; IMP PMID:23324743
- Lmx1a (LIM homeobox transcription factor 1 alpha): acts upstream of or within, IMP PMID:21752929; IMP (occurs in brain) PMID:24066094 | involved in, IEA
- En1 (engrailed 1): involved in, TAS PMID:16243425; IEA
- Wnt3a (WNT family member 3A): involved in, TAS PMID:16243425
- Dmrta2 (doublesex and mab-3 related transcription factor like family A2): acts upstream of or within, IMP (results in acquisition of features of embryonic stem cell) PMID:21576465
- Otx2 (orthodenticle homeobox 2): involved in, ISO
- Pitx3 (paired-like homeodomain transcription factor 3): involved in, IMP PMID:15950611; TAS PMID:16243425; IDA PMID:19144721
- Lmx1b (LIM homeobox transcription factor 1 beta): acts upstream of or within, IMP PMID:21752929 | involved in, TAS PMID:16243425; IGI with Lmx1a PMID:19951692
- Foxa2 (forkhead box A2): acts upstream of or within, IMP PMID:18076286 | involved in, ISO
- Tshr (thyroid stimulating hormone receptor): acts upstream of or within, IMP PMID:10575115

Further genes annotated to more specific terms (7):
- Wnt2 (WNT family member 2)
- Dvl3 (dishevelled segment polarity protein 3)
- Ryk (receptor-like tyrosine kinase)
- Wnt3 (WNT family member 3)
- Ctnnb1 (catenin beta 1)
- Wnt9b (WNT family member 9B)
- Csnk1d (casein kinase 1, delta)

Identifier: GO:0071542
Parent terms: is a neuron differentiation
Child terms with annotated genes: midbrain dopaminergic neuron differentiation (11)
